Organism: Homo sapiens
Source: miEAA, miRPathDB GO Biological process mature

microRNAs (1):
hsa-miR-744-5p

microRNA set: cellular response to interleukin-3
